GO0008535 respiratory chain complex iv assembly
Homo sapiens, miEAA, miRWalk GO mature

microRNAs (7):
hsa-miR-193b-3p, hsa-let-7e-5p, hsa-miR-19b-3p, hsa-miR-98-5p, hsa-miR-92a-3p, hsa-miR-26b-5p, hsa-miR-130b-3p
